# decreased plasmacytoid dendritic cell number

Organism: Mus musculus
Source: Mouse Genome Informatics, Mammalian Phenotype annotations of single-gene genotypes

reduced number of phagocytic dendritic cells that are morphologically similar to plasma cells, but do not express B lineage markers, and produce large amounts of alpha/beta interferons (IFN-/) in response to viral and bacterial stimuli

Genes whose perturbation gives this phenotype (15):
- Bcl11a (BCL11 transcription factor A): Bcl11a<tm1Ngc>/Bcl11a<tm1Ngc> PMID:24591644
- Flt3 (FMS-like tyrosine kinase 3): Flt3<m1Btlr>/Flt3<m1Btlr> PMID:20457904
- Flt3l (FMS-like tyrosine kinase 3 ligand): Flt3l<tm1Imx>/Flt3l<tm1Imx> PMID:10828034; Flt3l<tm1Imx>/Flt3l<tm1Imx> PMID:22615130
- Gmds (GDP-mannose 4, 6-dehydratase): Gmds<tm1a(KOMP)Wtsi>/Gmds<tm1a(KOMP)Wtsi>
- Gpr183 (G protein-coupled receptor 183): Gpr183<tm1Lex>/Gpr183<tm1Lex> PMID:24386204
- Ikzf1 (IKAROS family zinc finger 1): Ikzf1<tm2Kge>/Ikzf1<tm2Kge> PMID:24013668; Ikzf1<tm2.1Smale>/Ikzf1<tm2.1Smale> PMID:24013668
- Irf4 (interferon regulatory factor 4): Irf4<tm1Mak>/Irf4<tm1Mak> PMID:15728463
- Pclaf (PCNA clamp associated factor): Pclaf<tm1a(EUCOMM)Wtsi>/Pclaf<tm1a(EUCOMM)Wtsi>
- Siglech (sialic acid binding Ig-like lectin H): Siglech<tm1.1Ksat>/Siglech<tm1.1Ksat> PMID:22177923
- Sppl2a (signal peptide peptidase like 2A): Sppl2a<chompB>/Sppl2a<chompB> PMID:23267013
- Stat2 (signal transducer and activator of transcription 2): Stat2<p117>/Stat2<p117> PMID:19272190
- Tmem127 (transmembrane protein 127): Tmem127<tm1(KOMP)Wtsi>/Tmem127<tm1(KOMP)Wtsi>
- Tyk2 (tyrosine kinase 2): Tyk2<tm2b(EUCOMM)Hmgu>/Tyk2<tm2b(EUCOMM)Hmgu>
- Vps13a (vacuolar protein sorting 13A): Vps13a<tm1b(EUCOMM)Wtsi>/Vps13a<tm1b(EUCOMM)Wtsi>
- Zdhhc2 (zinc finger, DHHC domain containing 2): Zdhhc2<em1Eko>/Zdhhc2<em1Eko> PMID:33488612

Identifier: MP:0008124
Synonyms: decreased DC2 cell number; decreased lymphoid dendritic cell number; decreased PDC cell number; decreased pDC cell number; decreased plasmacytoid monocytes cell number; decreased plasmacytoid T cell number
Parent terms: is a decreased leukocyte cell number; is a abnormal plasmacytoid dendritic cell number; is a decreased dendritic cell number
